# hsa-miR-3135b

Organism: Homo sapiens
Source: Harmonizome dataset TargetScan Predicted Nonconserved microRNA Targets
Set type: microRNA
Association: target gene-microRNA associations predicted using nonconserved miRNA seed sequences
Measurement: association by computational motif search

Genes (717):
ELANE, SMYD2, COPZ1, PAFAH1B2, ESRRG, GALNT1, SETD1B, ENTPD3, OGFOD3, RSRC2, SACK1A, ARL5B, PRP4K, DDX17, ZNF761, PIGS, RTKN2, PLCXD2, PDLIM1, DSC3, ZFP28, VSTM4, STK32C, SLC2A10, FSAF1,
CAVIN2, AP1S3, OTUD6A, CEP55, CNGA2, YIPF4, PDZD7, CTPS2, ZNF117, M1AP, EPB41L5, OSER1, UBE2F, PEX10, FOSL1, CABP5, MPP1, PRLR, HMGCL, RPS6KC1, ZFYVE16, ERI2, HMOX2, HK1, CAMLG,
LRRC3, DSG1, BSPH1, RALGPS1, CCDC9B, OS9, HSD17B12, CXXC5, IER3, DHX8, UBE2L6, GFOD1, CDKN2D, SIK3, POLA1, NCCRP1, PLEKHG7, WDR88, ZNF473, TNFRSF13C, PRR23B, NF2, CCDC186, GLRX5, MFNG,
ZNF35, NFYC, TMEM38A, PSRC1, KMT5C, FER, LONP2, TGM5, SPATA19, TEX264, RTL1, PPP1R12A, LRRC38, AGPAT5, UBXN4, PTPN13, NWD1, UQCC3, CTSO, GPER1, TMEM234, CYBRD1, UBE2D4, VSIG10L, SH3PXD2B,
TMC5, MYLK, CDCA7L, SLC1A3, CLTCL1, SPINK5, CNEP1R1, ATXN7, ARHGAP6, AGK, COXFA4, OTUD5, ATXN7L1, STEEP1, FXN, LIX1, SPATA12, GSDMD, BCL2L13, GIPC3, PRR5, TTC1, EDC3, VWA1, TARP,
DNMT3A, KLHL31, RUFY4, CYP11B1, SCRT2, PHACTR1, GATA5, SIGLEC7, ANKRD11, SERF2, ADIG, STAT3, CCDC149, RGS16, LBR, RTL10, TMEM161B, FLJ45513, NOL6, SYN1, TLX1, CSTPP1, VAC14, COQ9, TBC1D20,
RBP1, RORC, SPATA33, OPHN1, TULP1, CDCP1, THY1, IFT38, ACTL7B, MFN2, C11orf86, IL1RAP, CYB5R3, CYP11B2, HOXA3, COL23A1, DRAXIN, ZNF574, TCOF1, DPM2, CFAP74, SYNPO2, PLA2G12A, VSX2, CLDN5,
LIMD1, HCK, MTMR10, MARK2, ZNF585A, OSBPL7, FHL3, TKFC, ZNF800, KCNQ3, TECR, YIPF2, WNT4, PTPN5, STRA6, WIPF2, CCNC, ZC3H7B, SIRPA, TATDN2, HRH4, NRBP2, GOT2, H6PD, EHMT1,
TMEM184A, ZNF561, IDH3G, CCND3, PODXL, ABR, APOL6, PPCDC, SLC10A3, NAT10, SCRIB, ULBP2, FAM53C, FNBP1, MCC, GON4L, C16orf82, FGL2, PCYT2, LAMC1, DAZL, ATP1B2, IGLON5, ZNF621, FLI1,
ASAP1, DNAJB12, SMARCD3, PGS1, SCAPER, ARHGAP45, TNFRSF8, NR1H2, CLEC12B, FAM222B, TMEM139, ADAMTS1, TMEM127, ADAM33, ATXN7L3B, KLRC4-KLRK1, TEDDM1, S100B, ASB16, DLAT, SRXN1, TSPAN4, DICER1, IL12RB2, FNDC7,
TMPRSS5, BLK, ESRRB, SNAI1, KLRK1, SACK1H, SPN, MAPRE3, RUNDC1, CYP26A1, SIRAL2, PHPT1, EPHA10, FAM170B, C1orf21, GLS, S100A7A, LZTS3, FLOT2, TMEM176A, EPHB3, SENP5, KCNJ4, TDRD9, CTDP1,
CDK5, TUB, MCEMP1, ISX, GDI1, FSHB, ABHD2, RIC8B, MLXIPL, CIB4, SLC8A3, ZNF785, SYT6, PIK3R5, LDLRAP1, ZCCHC24, PTHLH, CLIC5, PTGFR, PIK3CG, SLC66A1LP, MAU2, LRRK1, KIF23, COPG2,
ELFN2, RHBDF1, ABCC4, ISCU, AKNA, ISL1, MAOB, LPIN1, ZNF765, NANP, GOLPH3L, AFAP1L1, UQCC1, RAB37, YEATS2, PLAAT4, DYSF, PLAAT5, SUN2, HEYL, FLNA, MOB3A, ZNF705D, TGM3, GCSAM,
ZDHHC8, EHD4, C3orf62, KIF5C, SIDT1, AMPD2, CDCA4, SRGAP3, SLC15A2, DHRS12, ST3GAL1, TREML4, PTCD1, SIAH3, UBE2E2, NT5E, ACTR5, GNRHR, VPS53, CFL2, ZNF346, HIRA, SMARCD2, SOX10, KLRG2,
SRFBP1, TRIM14, KDM8, NSL1, MPHOSPH6, ATP5MF-PTCD1, PFKL, ZNF182, ESS2, PDCL, CAMK1D, MED29, ZNF705A, MYLK2, GARRE1, PDK4, CLN8, TRPM2, ARL13A, BCAS3, MACROD2, ZNF512B, ZNF483, COA8, INPP5J,
ADAR, BIN3, ZNF773, RMND1, PDPR, FCER1G, GPR62, SNX20, RMND5A, CACYBP, MYO1C, MTG2, NUB1, ALX3, MPP7, ELOC, TEAD3, KRT80, TRIM16, SETD6, RBMS2, RGS11, UROC1, PDGFB, CHST12,
EXOC3L2, SYNJ1, SPECC1, PEX3, GLB1L, GMEB1, ADCY2, COG3, PTPN2, QPCTL, MSRB2, JAK3, CHST10, LARS1, SEC22C, DMC1, NCOA5, PIWIL2, SIGLEC1, DAP3, TBL2, FSTL1, USP54, CCDC30, CENPV,
AMER3, DHFR, ZNF429, HSCB, TCEANC2, TPM1, SLC1A1, NYAP2, SLCO2B1, IFT22, UPF1, RNF220, PRODH, ABHD15, TRIM16L, VAMP3, SLC27A1, TRIP13, DAP, DNAJB1, CASKIN1, WASL, LCE1A, ALDH16A1, EXO5,
IDE, CLSPN, CNTN6, CCNB1IP1, KDM3B, ZNF200, SLC25A37, ZNF500, ADGRL4, SOCS7, RAB43, LRP6, RHBDD1, PNRC1, ZNF714, ADPRHL1, LRTM2, URGCP, RAB36, RHAG, QRSL1, IRF5, LINC02908, FN1, RHPN2,
HERPUD1, ARHGAP22, MBOAT2, SECISBP2L, ISY1-RAB43, ZKSCAN7, FCRL5, IL23R, ZNF551, KCNH6, DCAF11, RABL2A, LIN52, CCDC142, MAFF, RABL2B, RHOA, C1QTNF2, GDAP2, PLPP5, DENR, NDUFA11, PLCB1, QPRT, ELF3,
STC1, RPA2, UBR2, CUBN, DSC1, BAIAP2, L2HGDH, LYPD5, RAMP3, SPTLC3, FERRY3, SPTLC1, FGF11, GALNT16, RNF222, JAM3, REG4, DPYSL5, TSTD3P, TRMT10B, MEAK7, YARS2, FKBP14, PYCR3, DGKD,
POLR3A, TRIM52, C2orf15, LAMC2, C5orf22, BLZF1, PPARD, AADACL3, SWSAP1, LILRB3, LAMTOR4, TONSL, KCTD20, MGP, VNN2, APLN, HOXD9, RNF169, APOBEC3G, MEIS2, CACNB2, FAM81A, NUBP2, ZNF394, GJC1,
NTAQ1, ISG20L2, TRIM65, C9orf78, SIGLEC11, RIOK2, MEN1, CCN2, CCDC125, ANKRD36B, ATP5PB, PACS1, KCNJ5, HCN2, SFTPA2, CFH, ZNF440, RFC3, ZNF514, ZNF485, CDT1, MXRA5, INIP, ASB11, WDR13,
MGST3, RBM43, PIGL, TCAF1, DMAC2L, ZNF696, OCIAD1, DFFA, DNAJB13, ODF1, TM2D3, GTF2F1, SPTBN2, ZNF426, SKA1, EIF4B, PBOV1, MSN, SLC14A2, RAX2, SLC14A1, TMEM40, C22orf39, TTC28, TBX1,
RNF112, DNAJC22, ZFYVE1, TMEM106B, RAB42, MSH3, PPA2, ACSS3, CLMP, ATCAY, PPP1R13B, NCAPD2, HSDL1, ASB5, LY6S-AS1, LOC100505478, ZNF716, ZNF713, ZNF546, TMEM229B, LILRB1, SLC16A1, STK16, IQCC, FAM163B,
ZNF620, CCRL2, KDM4C, KRTAP5-10, PTGER3, TP53AIP1, ZNF160, ADM2, DNAJB6, SP8, DPYSL3, IMPDH1, ZFYVE27, BHMT2, B3GNT6, HYPK, FBLIM1, METTL2B, SLC47A1, MLLT6, NEMP1, DMBX1, WBP4, MBTD1, UBLCP1,
FANCA, ROCK2, MBNL1, TRIM7, GGT6, TMEM25, ZNF491, STRADA, CYP21A2, GNPDA1, HLA-DPA1, EEPD1, SLC28A2, TSPYL1, JHY, AP5B1, SCEL, TMEM45B, LNPK, PRKAR1B, GALP, MAF1, CD82, ZNF563, FAAP24,
DHODH, A2ML1, RGS3, ITIH5, FUT6, GSTT2, CC2D1B, NAA40, KRT8, APOBEC3B, ZNF587B, AQP6, NMT2, PLA2G2D, C1orf159, GABBR2, KRI1, PCDHB9, FBXO27, DCANP1, F2RL1, MIEN1, GRIPAP1, MFSD11, GSTT2B,
RNLS, MPPED1, APOBEC3A, WDR59, RBBP5, PRPH, FBXO6, SOWAHA, TIPRL, NEU1, STMP1, ZNF44, PTEN, MSC, SMPDL3B, INF2, MOCS1

Link: http://www.targetscan.org/cgi-bin/targetscan/vert_70/targetscan.cgi?mirg=hsa-miR-3135b
